# ABC-type indole transporter activity

Organism: Arabidopsis thaliana
Source: Gene Ontology annotations
Aspect: molecular function
Evidence codes: IDA direct assay

Enables the transfer of a solute or solutes from one side of a membrane to the other according to the reaction: ATP + H2O + indole(in) = ADP + phosphate + indole(out).

Genes annotated directly (1):
- PEN3: enables, IDA PMID:37146609

Identifier: GO:0160080
Parent terms: is a ABC-type transporter activity
